Organism: Homo sapiens
Source: miEAA, miRTarBase mature

microRNAs (1):
hsa-miR-128-3p

microRNA set: CLDN5
